Organism: Homo sapiens
Source: Harmonizome dataset Klijn et al., Nat. Biotechnol., 2015 Cell Line Gene Expression Profiles
Set type: cell line
Association: gene-cell line associations by differential expression of gene across cell lines
Measurement: gene expression by RNA-seq

High expression (944):
MPC1, CEP43, LOC100288846, CENPV, SHMT1, TTC38, SNORD49B, FUCA2, ZBED3, SNORD49A, TMEM150A, LTV1, DOLPP1, VTA1, ADSL, SNORD65, SNHG29, UBB, NUP43, TMEM11, PPP6R3, MAP2K3, PEX3, SFT2D1, IGHMBP2,
HNF1A, DRG2, ZNF592, PSMD14, USP22, SNORD25, SFXN5, SMCR8, SNORD86, MIEF1, ARID3A, TOP3A, REPS1, ALKBH5, TCP1, COPS3, SNRPA1, TVP23B, MBNL3, NAGS, MPST, GLTPD2, LOC100129518, PES1, RHBDD3,
CDC42EP1, PEMT, RPL9, MRPL46, AKAP10, SLC5A10, SACK1G, ACSL4, MRPL18, KLB, SLC35G1, MT-TA, FUBP3, AGMAT, MRPL21, MIR1281, NHSL1, NPB, MED9, SCLY, RAI1, FURIN, HPX, SERPINF2, ASIP,
SELENOP, GK, VTN, ALDH3A2, SMYD5, NIPSNAP1, C15orf40, BORCS7, SEC23A, VPS25, LOC100507462, LINC02693, CCDC86, APOM, CCDC157, ENO1, SLC18B1, NLE1, ZNF622, NOP56, ETV4, GEMIN2, XRCC6, ATPAF2, POLR3B,
MTRF1L, SPOUT1, LTO1, MORC2, RASL11A, FADD, RPS6KA3, CCDC152, MAPK7, SPHK2, MORC2-AS1, NGRN, RTCB, ZNF444, MIR1306, FLCN, SNORA57, MIR4745, SLC2A8, LOC642423, PRPSAP2, OTULIN, RBP5, DDX54, AGFG2,
UTRN, HIC2, SNORD139, GPAM, SMARCB1, COL2A1, SLC5A6, PLCXD1, B9D1, GOLGA2P7, DRG1, CEBPA, CHD1, LOC440300, MTRR, NOL12, IGF2BP1, GLUD2, FTCD, GAMT, POLR3H, NR1I3, RPS3A, ATAD3B, C5,
TMEM242, SREBF1, CHEK2, CBR4, POP7, CDHR5, CALR, SMARCA1, HSCB, LOC100506472, GGCX, SF3B5, CCT5, DESI1, UBE2F-SCLY, RHOB, FBXO30, ZNF764, DNAJC22, MRPS11, TOMM22, C11ORF48, FASTKD3, TXN2, HGD,
ZNF286B, COA7, HIRA, NMT1, RANBP1, SNORD55, TPCN2, TSSK2, DRC3, C2, MST1, NUDC, PC, MAP3K4, TTLL12, ADGRG6, SLC29A4, SCML1, FOXO3B, PPFIA1, ZBTB2, PNO1, ZSCAN2, GPATCH3, GLYCTK,
SPECC1, ZFTA, ARHGEF10L, LINC01963, AARSD1, HDHD5, PROZ, PSMD11, MYO7A, MT-TN, C2orf72, NAA60, ACAT2, MIA2, SMARCA5-AS1, ELP1, SHPRH, POLDIP3, MSRB1, PHACTR2, SLC26A1, TOMM40L, MST1P2, CRLF1, MIR1292,
ABCC6, MMD, RMND1, SOAT2, SHROOM1, ESS2, PRC1-AS1, PTBP1, UBE2L3, TMEM97, SNORD43, PHF5A, PTGDR2, FGFR3, OTX1, ALG12, RCC1L, HSPA5, SRRT, ADCY10, CFAP73, HSPE1, RABGGTB, FGFR4, RNASE4,
RADX, CRYBB2P1, HEATR3, STIP1, SNX15, TICRR, CAMSAP3, AATF, CD101, FNDC8, LRIG3, PSMB2, ATXN7L3, DUS3L, HSPE1-MOB4, NUP50, ACADSB, PQBP1, LLGL1, UFD1, ADGRV1, LRRC28, MIR636, IDH1, PPP6R2,
PRPF19, BORCS7-ASMT, HEBP2, DET1, SNRPD3, PSMD3, HSDL2, MIR3940, C12orf43, EWSR1, AMDHD1, CIDEC, PPIL2, ADI1, CEP72, PPID, LOC100128908, KLHL25, RPL12, NPC1L1, TRMO, SDF2L1, HSP90B3P, TMEM177, SF1,
HSPA8, CTTN, RPS26, ANG, IARS1, EFNA2, SUPT6H, DGCR11, ELP5, FRRS1, FCER1G, ERLIN1, LOC652276, MRTO4, RPGR, LOC100506136, THAP7, AKAP7, PRR22, ACTR3C, MIR4695, PRC1, ACOX2, MCM7, TSPAN6,
DCPH1, ASCC2, RPS19BP1, NRBP1, ST3GAL2, TRMU, GUCD1, SIRAL2, SEPHS2, ADM5, C20orf204, CLCN5, FRAT2, NAALAD2, SLC39A5, L3MBTL2, SNORA17B, PCYT2, APOC1, CCDC117, FANCI, LSM12, MPHOSPH10, WFIKKN1, TTC23,
NR2F6, CITED2, HS2ST1, TULP4, GCHFR, PI4KAP2, MID1IP1, CALM3, SNHG7, CRKL, GTSE1, EIF2B4, CPT1A, LOC654342, GYG2, LRRC61, LOC731605, SLC35D1, TMEM38B, TMC7, HYAL1, SLC25A1, SLC2A4, DDI2, TMPRSS6,
GID4, NOP2, LOC100506544, MIR3615, CNKSR3, PLCB1, SHFL, SKP2, SPAG5, RDH5, STXBP4, UTP20, PNLDC1, UBOX5, GOLM1, THEM4, ZBED1, AMN, RPS12, QPRT, PI4KAP1, AEN, QRICH2, TMED1, FMO5,
ARSB, MINPP1, POLR2F, AGBL3, ZNRF3, AMER1, PSME3, RAMAC, AHCY, GTF3C2-AS1, RBM19, MAPK1, SF3A1, TYRO3, SPECC1L, TIMCC, LOC100294033, TBC1D13, AMT, CMTM8, RTN4RL2, CDHR2, TRMT2A, GMNN, AUH,
ASL, CCT7, FZD5, NAF1, PISD, PUSL1, SENP3-EIF4A1, PSMC4, RPS23, AURKAIP1, METTL1, POR, NR6A1, LYSMD4, VIL1, DNAJB7, TMPO-AS1, MAN1A1, ENPP1, MPDU1, GTPBP6, VMA12, CDRT4, ACMSD, TEKT4P2,
ECT2L, EIF4A1, MAP3K11, SHBG, PSPN, SNORD23, ZNF513, RCCD1, NCAPH2, C1orf174, DHRS13, UTP6, SLC39A14, HYOU1, DGCR8, FNIP2, PNPT1, WNK2, GRWD1, ANGPTL6, SNORD101, ZNF689, MTFP1, DHX37, ST13,
ASRGL1, MRPS34, KLF2, MARCHF3, KIF28P, SLC9D1, LATS1, MIR4641, TOE1, CCDC142, BATF2, MLST8, PHACTR4, LGALSL, RBM10, ZNF326, PHETA1, LIG3, NDRG2, SLC25A41, KHSRP, YDJC, MRPL20, TVP23C-CDRT4, ARL2-SNX15,
GDF11, NTMT1, ITPKA, CKS1B, SEMA4G, SNORA17A, SERPINF1, WTAP, TFIP11, E2F6, SPON2, COA3, TOM1, SLC46A1, SNORD48, PLRG1, MTUS1, LIAS, MPC2, GOLIM4, USP18, DCTPP1, LOC100289495, FBXO5, SPINDOC,
EIF4G1, LRP1, GTF3C2, RNF126, PCSK6, ZNF624, CD302, NSUN2, HACD3, MIR3651, SNRPB, FKBP11, IQGAP2, LONRF3, LNP1, DHX34, SNORA84, TCAF1, UBALD1, ZDHHC14, TPM3P9, RPS7, ZSCAN5A, IKBKG, DHCR24,
ZNF124, ULBP3, EYS, ITPA, LSM4, GMCL1, ADGRF3, SEMA6A, TUBB, SLC25A13, AKAP1, PITPNB, THOC5, GLYR1, CASS4, RRP15, BAIAP2L2, RAB5IF, KIAA1958, C1D, LYPLA2, CROCCP2, NAGPA-AS1, CASP3, ALDH4A1,
ALDH16A1, NDUFA6, MPV17L2, LZTS3, CCDC28A, ADD3-AS1, ECI1, RPL6, NSFL1C, ADAT2, SNORA20, LINC00641, CDC45, C4orf46, ADCY10P1, ID1, DNAJC7, GINS1, POLG, AS3MT, ERF, APOE, LOC100506562, SAFB2, PPIL1,
PLAC8L1, RBM14, LOC100128361, POLDIP2, TARBP2, MBD6, ATE1, MIR3652, NINJ1, PON2, EFTUD2, SDHAF2, TCF7L1, GTPBP3, DNAJC16, IFNGR1, ABCF1, PRR3, MCAT, CKB, ASPRV1, KLC4, SLC25A18, HSDL2-AS1, ZNF593,
SLC22A1, NUCLEOLIN, NPM1, AP5B1, LOC100507547, TGIF2-RAB5IF, SDSL, SNORD88B, GUCY2C, VPS54, LOC440600, MFSD11, TUBA1B, PIAS4, DOLK, SLC25A5-AS1, SLC37A4, METAP2, GANAB, PGPEP1, RANGAP1, EPB41L5, PSMC2, AKIRIN1, TAB1,
NKIRAS2, NUDT16L1, SEMA6B, MPRIP, CACFD1, ZNF710, PDZK1, RNPS1, NDUFS6, ENDOG, LOC100287944, MCRS1, MIR4723, HK2, PREB, HSP90AB1, ZNF205-AS1, MPZ, UCKL1, KLHDC8B, AIG1, CORIN, MYRF, ATP7B, ABCE1,
ADRM1, NOC2L, HSPA9, GCA, REXO4, HNRNPH3, CIDEB, TTC28-AS1, HSP90AB3P, H1-0, PELP1, LOC100507557, POLR2C, FADS1, DOHH, AIFM1, DMAP1, SPTBN1, CHRD, PA2G4P4, CDK12, SLC7A2, MIDN, PSMC3, AMOT,
RUNDC3B, C4A, CARD10, TSACC, TMEM88, TEX19, PDXP, HHEX, PLAGL2, UBE2D1, SLC25A4, HOMER1, LINC00963, PDIA6, MTHFD1L, C2CD5, VARS1, OTULINL, GCSHP3, GRTP1, MIX23, NHEJ1, EP300, RFFL, SNRPF,
ATAD3A, DYNLT3, CHERP, PATZ1, FRAS1, WNK4, SNORA29, UPB1, SGF29, C4B, RNF185, TP53TG5, CHADL, PCMT1, ARL5B, DYNC1LI1, MIR4690, DAGLA, TXLNA, APTR, GFER, FRK, CDK4, ABT1, LBX2,
TMEM181, DCUN1D3, LYSMD3, PSMD1, TERT, SLC25A33, APEX1, CISD3, CBX6, RCC1, SMAD5-AS1, CENPM, DPH2, SNORD33, MIR658, PAGR1, PEX14, BLMH, RWDD4, TP53I13, MRPL43, MOV10, SLC25A38, OVGP1, C4B_2,
LSM6, ODC1, EEF1E1, TMED5, NR1H3, HSPD1, SAFB, LRRC27, ITGB1BP2, CSKMT, TEDC2, EXOSC2, SCO2, SLC19A2, GPR75, MRS2, THAP7-AS1, NFU1, OIP5, SLC25A45, LINC00526, PIPOX, SEC11A, RND1, FARSA,
SULT1A2, WDR73, ACO2, EGLN2, LMTK2, DNAJC11, MIR3653, EIF3CL, KIF1C, FAM151A, PPAN, DDX52, DNAH6, PDE3B, ELL2, AFMID, THAP3, MRM3, VWA1, SLC51A, SSU72, SMAD5, MIR3618, FAM20A, RITA1,
PGP, PI4KA, METTL13, MT-TW, TIMM17B, ATP8B5P, BICD2, XBP1, ISG20, RPL21, TNRC6B, TAF6L, NOP58, CAPN15, CLU, MCTS2, TNFSF4, BCAM, FOXP4, PAIP1, LOC401010, PIGA, SNORD125, ZC3H10, CC2D2B,
PA2G4, SAPCD2, MIR4741, NUFIP2, CGN, CENPN, DNAJA3, TOP3B, SRRD, CACNA1H, DDC, DDB1, USP39, EIF5A, GOSR1, HMGN3-AS1, SNORA6, INCENP, RAD51L3-RFFL, EPN2, SERHL, ARID1B, MCFD2, PHRF1, MCM5,
NDUFV2, RABEPK, DIPK1B, VWA7, GRK3, KIF18B, MLXIPL, KPTN, TFB2M, ZC3H12B, MYBBP1A, NACC1, BIN1, C11orf58, RAB37, GNG13, LRP3, ENO1-AS1, HSP90AB2P, ERAL1, TMEM167A, GTF2H2C, CISD1, DDX1, GNB1L,
STXBP5-AS1, CCDC97, NOL10, FLII, FBLN1, ACAA1, MAIP1, SNORD28, CCDC12, SBF1, PEG10, CDCA5, ATP2B1-AS1, PDE8A, ATE1OSP, IPO4, LOC145837, ACP1, EIF4H, SNORA10, AGA, TM2D3, SLC23A1, SNORA41, TIMM13,
SMCO4, RPA2, ACVR1B, MZT2A, NME4, LOC439994, UBIAD1, ONECUT2, REEP6, ITGAE, TFAP4, PRELID1, PTGES2, EIF1AX, CBX8, CHKA, CELA2B, TRABD, MMP11

Low expression (641):
SLC12A2-DT, FAM174A, FLYWCH2, MAPKAP1, SLC12A2, SUPT20H, GJA9, SLC7A5P1, MDH1B, SH3BGRL3, UBC, CCDC191, RO60, GPR180, AMPD3, TEX9, DCAF10, SPACA9, CDC73, CCDC122, LINC01023, ZNF862, IFT57, RETSAT, PMS2P2,
SLC4A5, MTHFD2, ACSBG2, FAM87B, LZTFL1, RPS10P7, ODF2L, ZNF747, BBS2, ZFYVE1, TACR2, PPP1R3D, CCDC192, TMEM67, PRR34-AS1, LOC100506753, ZBTB1, SPTLC2, NDUFB3, FANK1, SMKR1, FRMD6-AS1, SPDYE1, PFKP, ABCA12,
UNC79, TBC1D19, ITPKB, FBXO16, FZD6, ZFP90, AK8, PRKRIP1, PRR7-AS1, BBS9, LIPE, SLC25A36, TMEM231, FBXL20, KIFAP3, CLBA1, INTS6L, MESP1, HERPUD2, REPS2, EXOC1, TSNARE1, FBXO43, FAR1, PRR34,
PRKCH, ZNF812P, RPEL1, TSPO, FRYL, MINDY3, ZXDA, UCHL5, TICAM1, LYST, BBS12, NIPSNAP2, LINC00539, DIP2A, HK1, WFDC3, BOLA2B, CD72, ZNF621, F12, CCDC15, ESYT2, THAP9-AS1, ARL6IP5, PMS2,
UPK2, KCTD18, BDNF-AS, MORN2, TMEM87B, SPIN4, EIF2AK1, FAM220A, SDCCAG8, YWHAZ, KLF10, DZANK1, CHST5, LY6K, MCUB, WAC-AS1, NNT-AS1, LINC00847, SMG1P3, PPP2R5C, TCTN2, CIART, DNASE2, MT1X, ZNF160,
C7orf25, NEK11, FBXO15, MIR106B, GLIDR, GMIP, DOK1, OCIAD2, SENP6, LAMA2, C2orf81, PAAF1, SCARF1, HCST, PEX11B, LINC00957, FAS, NMRAL1, STRN, GNRHR, SGCB, ZNF28, TTC8, ZNF701, N4BP2L2,
CCNI2, KIAA0825, TEC, ANKRD42, RUBCN, FAHD2CP, CCNG2, PURB, UBR5, PROM2, RAB28, ZNF600, CHIC1, BRWD1, PRSS54, TLR1, FXYD5, CCDC112, TTC21A, LRRC70, SLC25A12, SLX4IP, CFAP57, FUT4, CFAP58,
USP4, NBDY, HTATIP2, CATSPERD, NPAT, CCM2, FMN1, LOC100507291, SLC25A24, LOC554206, PNPLA6, NAV1, TRAF3IP2, CREBL2, ELK4, ZNF808, GDF9, SAMD15, B3GNT7, DNAL1, NMRK1, TOGARAM1, CPEB2, ZNF354A, RALGDS,
ZFTRAF1, TTLL5, ZNF614, ZNF83, BFSP2, TSPAN1, SMIM29, FKBP15, TTF2, WDR26, RASA4CP, VPS39, ATP2C2, MTURN, ZNF846, PLCB2, UQCRBP1, BBS5, MOK, LOC100506476, HPCA, OSGIN2, IAH1, CYP2U1, SLC30A9,
SDHAF4, ZNF836, GALNT6, NUDT14, BLCAP, WDR31, KLHL36, THBS3, PIERCE2, FBXO28, EPHA4, CIMAP1B, GPAT2, H2BC13, SPIDR, DUSP2, MORN3, SH3YL1, MAP3K7CL, NUDT19, CFAP263, CCNI, VIPAS39, OSCP1, HRH1,
CALCOCO1, ZNF12, TSPYL4, GLRX2, SH3BP2, ENTPD4, SPICE1, KANSL1-AS1, MIRLET7BHG, LOC100507002, CAPN2, LRFN4, ATL3, RNF19A, LOC100507564, LINC00310, TCEAL8, LINC00910, LPAR2, FAM86FP, NPIPB5, ACCS, ZNF585B, MBOAT2, STING1,
SAMD12, ZNF783, OGA, CPNE3, BCL2A1, LINC03124, LRRFIP1, IFT46, LOC100130987, PTER, ARHGEF9, SLC35F2, MORC3, SAMD9L, SOS1-IT1, THSD1, ACAP2, FBXL5, TMX3, SLAIN2, PRSS36, SEC24B, RHBDL2, FAM86HP, NNT,
MEAK7, BLTP1, GALNS, HSF2BP, PLCB4, HBP1, ATP6V1D, SLCO3A1, BAG5, STS, IFT81, ATP6V0E2-AS1, ALDH3B2, CASC2, ZNF25, UBA6, LINC01278, ZNF137P, ANKAR, SETD9, ZFYVE21, LOC100293044, KCTD12, BOLA1, PRMT2,
TMF1, CEP19, CD81, MAPKAPK2, LMLN, DNAJC28, ACTG1, SEMA4A, HVCN1, SETD4, CD47, CBY3, OSBPL5, VIRMA, RC3H2, MIAT, ARFGEF1, ATL1, PPP1R26-AS1, MIB2, HIVEP3, FBXO32, SLC9A5, LINC00662, ZNF410,
SFXN3, TLR6, NIN, SLC4A8, ZNF23, ENDOV, GALNT12, SH3BGR, NPHP1, ATP1B3, ZNF623, YPEL5, TCEAL3, DDB2, ZNF396, RUFY1, JAK3, PIK3C3, VPS41, ZNF438, ZC3HAV1L, PVT1, SH2D2A, PMS2P9, SLC2A1-DT,
FIG4, ROPN1L, PARP3, RAG2, LOC646021, PITRM1, XKR8, ARMC9, VCPIP1, LOC100287896, RIT1, ITGB7, ATP6V1H, ADCK2, STYK1, DICER1-AS1, KIF27, GRID2IP, FER, PIERCE1, GAB3, RAB5B, FOXN3-AS1, CDC42EP3, PLXNB3,
MROH1, FRMD5, RTL6, DHX32, LOC100131655, FBXO34, IFT80, POLR1HASP, APBB2, TRABD2A, TCAF2, ENO2, KLC1, INTS8, SPIN2A, PYROXD2, PIGX, MARVELD1, AGAP11, LOC100506379, RNF135, ARRDC2, MTDH, MOB1B, SLC30A5,
PPP1R26, COX6C, LOC100288181, FAM228B, DDHD2, FOXJ2, MAX, PTGS1, MBD2, OSCAR, LYSMD2, IQSEC2, CHMP5, TMEM35B, ETS1, PBX4, WNT9A, ARMC1, ZNF433, DNAAF19, LOC100130691, CPSF2, ATP6V0E2, WDR37, ZNF133,
ANKRD28, FBXL17, FOXH1, FAM53A, SLC44A2, SMAD2, PAN3, CCNO, NMU, AREL1, NPIPA5, DDX11-AS1, GPATCH2L, EPG5, KDSR, ALKBH3, DYRK1A, EXD2, XRN1, ABTB1, VMAC, HGSNAT, BTBD8, ZCWPW2, FZD3,
CEP128, MYH15, BTBD10, ACSS1, MCF2L2, NEK4, SCARNA15, RBL2, ZNF132, SAV1, LCMT2, ZNF354B, TREX1, SLC48A1, SH3BP5, IFT27, TYSND1, MT1F, SPAG16, FAHD2B, FCMR, LOC400099, KCNAB2, PTGES, POGLUT3,
NSMAF, SLFN5, LETM2, AQP1, AZIN1, SEPSECS-DT, DPP7, PACS2, ZSWIM6, BDNF, MGST3, WDR44, AMZ2, LITAF, RARG, ANKRD44, LOXL3, LOC100630923, KLHL10, COG6, ZBTB6, POLR2J, SLC27A1, CMTR2, ZBED5-AS1,
OTUD6B, ZMIZ2, CDH3, TMEM260, ZBTB26, ACTR10, RAB2A, FEZ1, SLC12A8, BBS7, CSTB, PPP1R21, ACTA2, CBR3-AS1, PTOV1-AS1, TRIP11, STYX, HMGN2P46, GPBP1, MIR4709, SLC16A14, CFAP61, IQCH, IRF5, CBR3,
PDP1, LRIF1, LINC01530, SLC35E4, SEC14L1P1, SLC12A6, MNS1, CHURC1, CDYL, WHRN, ZNG1F, MAPK11, BIVM-ERCC5, C1orf216, OPA1, TASOR, DENND2D, LOC554249, VPS8, INKA1, ZDHHC1, TMEM165, COTL1, MAP7D3, AZIN2,
CRYZL1, TRAPPC10, RANBP17, ZNF658, KHDC1, CNOT8, EBLN3P, ZNF778, KCNK6, APOLD1, P4HTM, ZNF654, GANC, NPC2, ENDOD1, GPR135, STK38, PIP5KL1, NIPAL3, TYW2, RHPN1-AS1, TM2D1, TRIM46, MED21, CFAP20DC,
KLHL9, MAP3K10, DGKA, CENPBD2P, PPM1M, ZNF611, STX17-AS1, PATJ, AP3M2, TCEAL4, ZMYM5, PKP3, IKZF2, RGS10, KLHL42, SUMF1, EMSY, ZDHHC13, FLACC1, BRD10, PPP4R1L, PRCP, LINC00663, MEIG1, DYNC2H1,
RNF144B, UBE2W, TBC1D7, RSPH3, HPSE, DMAC1, COMMD7, CCP110, LOC401320, BDH1, ZNF514, MYLK4, CD44, GRHL3, LINC03040, BRD3OS

Gene list: JHH-7
cell line derived from liver (Cancer Cell Line Encyclopedia)
